Set: burns
Species: Homo sapiens
Database: Harmonizome dataset GeneRIF Biological Term Annotations
Set type: biological term
Association: gene-biological term associations from literature-supported statements describing functions of genes
Measurement: association by literature curation

Genes (7):
HMGB1, GSTA1, CD14, MPO, CDKN1B, NREP, CAT
